Gene set: MP_ABNORMAL_SUSCEPTIBILITY_TO_PICORNAVIRIDAE_INFECTION
Species: Mus musculus
Database: MSigDB 2026.2.Mm, Mammalian Phenotype Ontology
Description: any anomaly in the likelihood that an organism will develop ill effects from infection with one of the small, icosahedral viruses with a single-stranded, highly diverse positive-sense, non-segemented RNA genomes or from components of or toxins produced by a virus from this Family
Exact source: MP:0020936

Members (34):
- Peli3 (pellino 3)
- Trim29 (tripartite motif-containing 29)
- Uggt1 (UDP-glucose glycoprotein glucosyltransferase 1)
- Rnasel (ribonuclease L (2', 5'-oligoisoadenylate synthetase-dependent))
- Gt(ROSA)26Sor (gene trap ROSA 26, Philippe Soriano)
- Tlr3 (toll-like receptor 3)
- Fas (Fas cell surface death receptor)
- Oasl1 (2'-5' oligoadenylate synthetase-like 1)
- Irf3 (interferon regulatory factor 3)
- Mmp9 (matrix metallopeptidase 9)
- Dmd (dystrophin, muscular dystrophy)
- Mbp (myelin basic protein)
- Rnf144b (ring finger protein 144B)
- Cd8a (CD8 subunit alpha)
- Plp1 (proteolipid protein (myelin) 1)
- Myd88 (myeloid differentiation primary response gene 88)
- Stat2 (signal transducer and activator of transcription 2)
- Tyk2 (tyrosine kinase 2)
- Atf2 (activating transcription factor 2)
- Trim13 (tripartite motif-containing 13)
- Eif2ak2 (eukaryotic translation initiation factor 2-alpha kinase 2)
- Nfkb1 (nuclear factor of kappa light polypeptide gene enhancer in B cells 1, p105)
- Irf7 (interferon regulatory factor 7)
- Ccl3 (C-C motif chemokine ligand 3)
- Trim65 (tripartite motif-containing 65)
- Prf1 (perforin 1 (pore forming protein))
- Ticam1 (TIR domain containing adaptor molecule 1)
- Mavs (mitochondrial antiviral signaling protein)
- Ifnar1 (interferon (alpha and beta) receptor 1)
- Ifih1 (interferon induced with helicase C domain 1)
- Cd4 (CD4 antigen)
- Ube2s (ubiquitin-conjugating enzyme E2S)
- Fasl (Fas ligand)
- Dhx58 (DExH-box helicase 58)
